Gene set: Ectropion or entropion
Species: Homo sapiens
Database: Enrichr library PheWeb 2019
Set type: genes mapped to variants associated with a trait
Resource: http://pheweb.sph.umich.edu/

Genes (19):
CSGALNACT1 RAB22A MED10 RBFOX1 CTNND2 KCNG1 PEX2 MR1 PCDH7 KLHL1 BICC1 RP11-147C23.1 IFT70B NBAS IER5 HS6ST3 BASP1 SEL1L XPNPEP1
